microRNA: rno-miR-16-5p
Species: Rattus norvegicus
Database: miRDB v6.0
Method: targets predicted by MirTarget, scored from 50 to 100; a score above 80 is most likely real

Predicted targets, score 80 to 90 (107):
- Adcy5 (adenylate cyclase 5)
- C13h1orf21 (similar to human chromosome 1 open reading frame 21)
- Fermt2 (FERM domain containing kindlin 2)
- Atp11a (ATPase phospholipid transporting 11A)
- Adissp (adipose secreted signaling protein)
- Stradb (STE20 related adaptor beta)
- Hspa4l (heat shock protein family A (Hsp70) member 4 like)
- Dcaf7 (DDB1 and CUL4 associated factor 7)
- Pip4p1 (phosphatidylinositol-4,5-bisphosphate 4-phosphatase 1)
- Ist1 (IST1 factor associated with ESCRT-III)
- Synj1 (synaptojanin 1)
- Myt1l (myelin transcription factor 1-like)
- Fasn (fatty acid synthase)
- Glud1 (glutamate dehydrogenase 1)
- Atp1b4 (ATPase Na+/K+ transporting family member beta 4)
- Cbfa2t3 (CBFA2/RUNX1 partner transcriptional co-repressor 3)
- Kif1c (kinesin family member 1C)
- Apln (apelin)
- Abtb2 (ankyrin repeat and BTB domain containing 2)
- Dync1li2 (dynein, cytoplasmic 1 light intermediate chain 2)
- Tp53inp2 (tumor protein p53 inducible nuclear protein 2)
- Clcn3 (Cl-/H+ antiporter 3)
- Dll1 (delta like canonical Notch ligand 1)
- S100pbp (S100P binding protein)
- Kif5c (kinesin family member 5C)
- Nfatc3 (nuclear factor of activated T-cells 3)
- Mink1 (misshapen-like kinase 1)
- Xpo7 (exportin 7)
- Ipo7 (importin 7)
- Cdc25a (cell division cycle 25A)
- Scoc (short coiled-coil protein)
- Wbp11 (WW domain binding protein 11)
- Nrbp1 (nuclear receptor binding protein 1)
- Sstr3 (somatostatin receptor 3)
- Rnf144b (ring finger protein 144B)
- Lrig2 (leucine-rich repeats and immunoglobulin-like domains 2)
- Capn6 (calpain 6)
- Sall1 (spalt-like transcription factor 1)
- Lats1 (large tumor suppressor kinase 1)
- Mesp2 (mesoderm posterior bHLH transcription factor 2)
- Syde2 (synapse defective Rho GTPase homolog 2)
- Mylk (myosin light chain kinase)
- Arhgdia (Rho GDP dissociation inhibitor alpha)
- Rapgef2 (Rap guanine nucleotide exchange factor 2)
- Rab10 (RAB10, member RAS oncogene family)
- Cmpk1 (cytidine/uridine monophosphate kinase 1)
- Zfp367 (zinc finger protein 367)
- Cnot6l (CCR4-NOT transcription complex, subunit 6-like)
- Ago1 (argonaute RISC component 1)
- Kbtbd2 (kelch repeat and BTB domain containing 2)
- Rere (arginine-glutamic acid dipeptide repeats)
- Rreb1 (ras responsive element binding protein 1)
- Clock (clock circadian regulator)
- Lurap1l (leucine rich adaptor protein 1-like)
- Btrc (beta-transducin repeat containing E3 ubiquitin protein ligase)
- Sema6d (semaphorin 6D)
- Ddx3x (DEAD-box helicase 3, X-linked)
- Rab9b (RAB9B, member RAS oncogene family)
- Ccnt2 (cyclin T2)
- Cpsf7 (cleavage and polyadenylation specific factor 7)
- Slit2 (slit guidance ligand 2)
- Ret (ret proto-oncogene)
- Dsel (dermatan sulfate epimerase-like)
- Iars1 (isoleucyl-tRNA synthetase 1)
- Stxbp3 (syntaxin binding protein 3)
- Mex3c (mex-3 RNA binding family member C)
- Armh4 (armadillo-like helical domain containing 4)
- Omg (oligodendrocyte-myelin glycoprotein)
- Helz (helicase with zinc finger)
- Abhd13 (abhydrolase domain containing 13)
- Rps19bp1 (ribosomal protein S19 binding protein 1)
- Ywhah (tyrosine 3-monooxygenase/tryptophan 5-monooxygenase activation protein, eta)
- Bmpr1a (bone morphogenetic protein receptor type 1A)
- Rfx5 (regulatory factor X5)
- Med26 (mediator complex subunit 26)
- Ppp1r11 (protein phosphatase 1, regulatory (inhibitor) subunit 11)
- Wap (whey acidic protein)
- Nup50 (nucleoporin 50)
- Adgrl2 (adhesion G protein-coupled receptor L2)
- Zfp105 (zinc finger protein 105)
- Sec14l4 (SEC14-like lipid binding 4)
- Dixdc1 (DIX domain containing 1)
- Axin2 (axin 2)
- Ccdc28a (coiled-coil domain containing 28A)
- Spag7 (sperm associated antigen 7)
- Mmachc (metabolism of cobalamin associated C)
- Map1lc3b (microtubule-associated protein 1 light chain 3 beta)
- Cdc37l1 (cell division cycle 37-like 1)
- Rbm6 (RNA binding motif protein 6)
- Wsb1 (WD repeat and SOCS box-containing 1)
- Zbtb46 (zinc finger and BTB domain containing 46)
- Kcnq5 (potassium voltage-gated channel subfamily Q member 5)
- Man2a2 (mannosidase, alpha, class 2A, member 2)
- Zfp275 (zinc finger protein 275)
- Pam (peptidylglycine alpha-amidating monooxygenase)
- Fry (FRY microtubule binding protein)
- Socs6 (suppressor of cytokine signaling 6)
- Cyp26b1 (cytochrome P450, family 26, subfamily b, polypeptide 1)
- Arhgap12 (Rho GTPase activating protein 12)
- Cdk8 (cyclin-dependent kinase 8)
- Tbl1xr1 (TBL1X/Y related 1)
- Peli3 (pellino E3 ubiquitin protein ligase family member 3)
- Zfp362 (zinc finger protein 362)
- Traf3 (Tnf receptor-associated factor 3)
- Arih1 (ariadne RBR E3 ubiquitin protein ligase 1)
- Plcxd2 (phosphatidylinositol-specific phospholipase C, X domain containing 2)
- Adamts12 (ADAM metallopeptidase with thrombospondin type 1 motif, 12)

Predicted targets, score 90 to 100 (77):
- Cacul1 (CDK2-associated, cullin domain 1)
- Polr3f (RNA polymerase III subunit F)
- Aff4 (ALF transcription elongation factor 4)
- Ash1l (ASH1 like histone lysine methyltransferase)
- Tnrc6b (trinucleotide repeat containing adaptor 6B)
- Zfp622 (zinc finger protein 622)
- Tbp (TATA box binding protein)
- Lrrc32 (leucine rich repeat containing 32)
- Nuak2 (NUAK family kinase 2)
- Nup210 (nucleoporin 210)
- Zc2hc1a (zinc finger, C2HC-type containing 1A)
- Smad7 (SMAD family member 7)
- Uqcrq (ubiquinol-cytochrome c reductase, complex III subunit VII)
- Pip4p2 (phosphatidylinositol-4,5-bisphosphate 4-phosphatase 2)
- Ncs1 (neuronal calcium sensor 1)
- Mob4 (MOB family member 4, phocein)
- Map2k1 (mitogen activated protein kinase kinase 1)
- Wnt7a (Wnt family member 7A)
- Ccne1 (cyclin E1)
- Phf19 (PHD finger protein 19)
- Cfap45 (cilia and flagella associated protein 45)
- Ccdc32 (coiled-coil domain containing 32)
- Cdca4 (cell division cycle associated 4)
- Mgat4a (alpha-1,3-mannosyl-glycoprotein 4-beta-N-acetylglucosaminyltransferase A)
- Spsb4 (splA/ryanodine receptor domain and SOCS box containing 4)
- Chac1 (ChaC glutathione-specific gamma-glutamylcyclotransferase 1)
- N4bp1 (Nedd4 binding protein 1)
- Tlk1 (tousled-like kinase 1)
- Tmem178b (transmembrane protein 178B)
- Cdk17 (cyclin-dependent kinase 17)
- Tbpl1 (TATA-box binding protein like 1)
- Tll1 (tolloid-like 1)
- Usp42 (ubiquitin specific peptidase 42)
- Tgfbr3 (transforming growth factor beta receptor 3)
- Luzp1 (leucine zipper protein 1)
- Pwwp2b (PWWP domain containing 2B)
- Slc12a2 (solute carrier family 12 member 2)
- Entpd7 (ectonucleoside triphosphate diphosphohydrolase 7)
- Pafah1b1 (platelet-activating factor acetylhydrolase 1b, regulatory subunit 1)
- Tfap2a (transcription factor AP-2 alpha)
- Kif23 (kinesin family member 23)
- Rnf217 (ring finger protein 217)
- Reck (reversion-inducing-cysteine-rich protein with kazal motifs)
- Vegfa (vascular endothelial growth factor A)
- Erlin2 (ER lipid raft associated 2)
- Megf8 (multiple EGF-like-domains 8)
- Srpra (SRP receptor subunit alpha)
- Bicd1 (BICD cargo adaptor 1)
- Prr16 (proline rich 16)
- Zfhx4 (zinc finger homeobox 4)
- Higd1a (HIG1 hypoxia inducible domain family, member 1A)
- Wee1 (WEE1 G2 checkpoint kinase)
- Zfyve1 (zinc finger FYVE-type containing 1)
- Zbtb39 (zinc finger and BTB domain containing 39)
- Capza2 (capping actin protein of muscle Z-line subunit alpha 2)
- Borcs6 (BLOC-1 related complex subunit 6)
- Nectin1 (nectin cell adhesion molecule 1)
- Islr (immunoglobulin superfamily containing leucine-rich repeat)
- Sec61a1 (SEC61 translocon subunit alpha 1)
- Wipi2 (WD repeat domain, phosphoinositide interacting 2)
- Crebrf (CREB3 regulatory factor)
- Arl2 (ARF like GTPase 2)
- Ube4b (ubiquitination factor E4B)
- Sptbn2 (spectrin, beta, non-erythrocytic 2)
- Reep1 (receptor accessory protein 1)
- Ythdc1 (YTH N6-methyladenosine RNA binding protein C1)
- Slc22a20 (solute carrier family 22 member 20)
- Ahcyl2 (adenosylhomocysteinase-like 2)
- Otx1 (orthodenticle homeobox 1)
- Pced1a (PC-esterase domain containing 1A)
- Dclk1 (doublecortin-like kinase 1)
- Spta1 (spectrin, alpha, erythrocytic 1)
- Colq (collagen like tail subunit of asymmetric acetylcholinesterase)
- Pth (parathyroid hormone)
- C13h1orf74 (similar to human chromosome 1 open reading frame 74)
- Sepsecs (Sep (O-phosphoserine) tRNA:Sec (selenocysteine) tRNA synthase)
- Rai2 (retinoic acid induced 2)

Transcript models since retired from RefSeq, score 80 or more (1):
- NM_001107005
